microRNA set: Mesd
Species: Mus musculus
Database: miEAA, miRTarBase mature

microRNAs (6):
- mmu-miR-30e-5p
- mmu-miR-30b-5p
- mmu-miR-30a-5p
- mmu-miR-30d-5p
- mmu-miR-30c-5p
- mmu-miR-384-5p
